Organism: Mus musculus
Source: Alliance of Genome Resources curated wild-type expression
Aspect: anatomical structure

Genes expressed here (1):
- Sgk1 (serum/glucocorticoid regulated kinase 1): (TS15, RNA in situ) PMID:14613977

Structure: esophageal region vascular element
Identifier: EMAPA:16705
Parent terms: is a alimentary system vascular element; part of esophageal region
